LY75
Homo sapiens, miEAA, miRTarBase mature

microRNAs (9):
- hsa-miR-195-3p
- hsa-miR-3672
- hsa-miR-5583-3p
- hsa-miR-4786-5p
- hsa-miR-6864-3p
- hsa-miR-4690-3p
- hsa-miR-5685
- hsa-miR-16-2-3p
- hsa-miR-769-5p
